Organism: Aspergillus nidulans FGSC A4
Source: Gene Ontology annotations
Aspect: biological process
Evidence codes: IBA biological aspect of ancestor

Genes annotated directly (1):
- ANIA_06227 (putative aminotransferase family protein (LolT)): involved in, IBA

GO term: selenoneine biosynthetic process
The chemical reactions and pathways resulting in the formation of selenoneine.
Identifier: GO:1903257
Synonyms: selenoneine anabolism; selenoneine biosynthesis; selenoneine formation; selenoneine synthesis
Parent terms: is a amino-acid betaine biosynthetic process; is a modified histidine biosynthetic process
